Gene list: ATF5 human tf ARCHS4 coexpression
Species: Homo sapiens
Database: Enrichr library ARCHS4 TFs Coexp
Set type: genes whose expression correlates most with the named gene across public RNA-seq samples
Resource: http://amp.pharm.mssm.edu/archs4

Genes (299):
SRC SLC2A6 MMP19 CFHR1 CD163 RNF19B RAB35 AC145212.2 SPIB TNFSF9 AFM RUNX3 TRAF1 HLA-DRB1 C2 PAX5 BAX CFHR4 RP11-330H6.5 FCER2 CCR5 NFKBIE NUCB1 NRROS CYP8B1
GYS2 IRF5 C6 CTSB PI4K2B TFEB TYROBP NUP62 TOM1 MYO1G CD70 CLEC5A ORM1 CT45A1 CYP27A1 CPB2 SLC43A3 SAA4 PPIF F7 RELB TYMP FETUB IL1RN CYP4A22
TSPAN33 FCGRT TMEM51 ANKRD33B SYVN1 MAPKAPK2 MAFB HPN CH507-9B2.1 PPP6R1 EBI3 FPR3 PLG CTSL NFKB1 ENG CD14 AKT1S1 ITIH4 GRN ANGPTL3 STEAP3 EHD1 LAMP1 MKNK2
SLCO1B1 ZMIZ2 CD68 PROZ MGAT1 DOT1L SHFL PLEKHM2 PLA2G7 DPYS LGMN TRPM2 TBC1D27P CYP4A11 CSK CFHR3 RP5-966M1.6 PLAUR PIK3AP1 CYP2D6 ARHGDIA FUCA1 CD22 SEMA6B PROC
GPR84 PLEKHO1 CD86 ALDH4A1 F9 CFHR2 DTX1 MBL2 TNFRSF13B LHFPL2 SERPINA4 FCN2 CFHR5 ASGR2 SLC22A7 NFKB2 PON1 LAP3 C8A SERPINC1 C4BPA RNASE1 APOA5 OGFR DUSP2
RP4-608O15.3 HPX NINJ1 C3P1 SPHK1 HGFAC LILRB1 HRG CHMP4B KCNN4 SLAMF8 ORM2 GPR15 SLAMF7 LILRB2 CT45A3 IL21R ARHGAP17 HMOX1 ACOT12 PRKCD TAT SLC25A47 ABCD1 RAB7B
CPN1 PILRA IRF4 HAO1 GRAMD1A MAT1A KCNC3 TRAF3 TREM2 OAS2 HAO2 STAB1 CTSH C1QC FCGR2B INSIG1 AHRR APOF RFTN1 SYNGR2 PLEKHO2 METRNL APOC4-APOC2 AP1B1 SEMA7A
RAPGEF1 SLC15A3 C3AR1 SLCO2B1 CXCL16 C1QA NPL SLC22A1 WDR81 SLC38A3 CT45A6 BCL3 FTCD SLC49A3 GBP7 TRIM25 CMKLR1 PI4K2A ZC3H12A TNFRSF14 DRAM1 PCK2 FBRS NR1H3 IER3
PGLYRP2 MST1 ARHGEF2 MCOLN2 IFIH1 APCS CEBPB HPR PFKFB3 SOCS1 F12 F2 ABCG8 EMILIN2 SLC12A7 ACOD1 RAB20 ZMYND15 TNIP1 SLC43A2 XXBAC-BPG116M5.17 SZRD1 CTSD DUSP5 VSIG4
HSD11B1 ADPRH ALB GRB2 GCKR CTSZ MSC ITIH1 CCDC106 IGHV3-19 FOLR2 HSD17B6 APOC1 AGXT ANG PIK3R5 LILRB5 CD40 ACP2 TMPRSS6 DAZ1 IL4I1 NEK6 CD274 LRG1
LGALS9 CSF1R UNC93B1 SLC17A2 TICAM1 SDS LILRB4 SEPHS2 GRHPR CREG1 ACSM5 EPOP MEF2B GCGR MMP9 SNX8 IL15RA UROC1 IFI30 PSAP C9 IGHV3-63 ANGPTL6 GPR132 TCL1B
PTPN1 ADH1A INHBC SIGLEC1 MAN2B1 HP GADD45B PLGLB2 LBP CD80 C8B ICAM1 MYO9B USF2 TNFRSF8 HABP2 BCL2L11 CYP2E1 PIM3 MASP2 IL27 GRINA FTL ADORA2A
